# translational frameshifting

Organism: Candidozyma auris
Source: Gene Ontology annotations
Aspect: biological process
Evidence codes: IEA electronic annotation

A mechanism whereby different proteins may result from a single mRNA molecule, due to a change in the parsing of three nucleotides per codon relative to an initiating AUG codon.

Genes annotated directly (1):
- CJI97_005470: acts upstream of or within, IEA

Identifier: GO:0006452
Parent terms: is a translational elongation
